Cell type: Transitional ec (trec), Lymph node
Species: Mus musculus
Database: singleCellBase
Papers: A molecular map of murine lymph node blood vascular endothelium at single cell resolution
Tissue: Lymph node

Markers, PMID 32732867 (2):
- St3gal6 (ST3 beta-galactoside alpha-2,3-sialyltransferase 6)
- Apoe (apolipoprotein E)
